Organism: Drosophila melanogaster
Source: Alliance of Genome Resources disease annotations
Evidence codes: IEA electronic annotation

Associated genes (1):
- Ih (I[[h]] channel): implicated via orthology, IEA based on HCN4 (Hsa)

Disease: Brugada syndrome 8
A Brugada syndrome that has material basis in heterozygous mutation in the HCN4 gene on chromosome 15q24.
Identifier: DOID:0110225
Synonyms: BRGDA8
Parent terms: is a Brugada syndrome
